Organism: Homo sapiens
Source: Enrichr library BioPlex 2017
Set type: proteins that physically interact with the named protein or belong to its complex
Resource: http://bioplex.hms.harvard.edu/

Genes (70):
CYB5R1, TMEM39A, BNIP1, ST7L, TMX2, ADCY6, ATP13A2, POM121, PDE3B, ABCA2, AREL1, SCAP, UPK3BL1, PIGA, PNPLA6, ABCA3, TYW1, KCNG1, OSBP, ITPR2, ADGRL1, DNAJC18, NUS1, PCNX3, PTPRU,
ST7, SUN2, SGPL1, TMEM68, MTARC1, BTN2A2, SQLE, GRAMD1A, AMFR, NETO2, ANO6, SUN1, FZD6, VANGL2, YIF1A, LTAP1, ERN1, OSBPL8, BTN2A1, SLC27A3, PDZD8, ZDHHC18, SMPD2, PPP1R15B, LRP12,
NDC1, SREBF2, ENTREP3, CGRRF1, SLC12A7, C2CD2L, SAMD1, SLC27A6, LEMD3, KCNT2, ZDHHC9, DAGLA, SLC12A6, ADCK2, ACVR2B, SNX14, FBXO11, UBA52, VRK2, USP33

Gene set: ZNRF4
